Gene set: FCN1
Species: Homo sapiens
Database: Harmonizome dataset Pathway Commons Protein-Protein Interactions
Description: ficolin (collagen/fibrinogen domain containing) 1. The ficolin family of proteins are characterized by the presence of a leader peptide, a short N-terminal segment, followed by a collagen-like region, and a C-terminal fibrinogen-like domain. The collagen-like and the fibrinogen-like domains are also found separately in other proteins such as complement protein C1q, C-type lectins known as collectins, and tenascins. However, all these proteins recognize different targets, and are functionally distinct. Ficolin 1 encoded by FCN1 is predominantly expressed in the peripheral blood leukocytes, and has been postulated to function as a plasma protein with elastin-binding activity. [provided by RefSeq, Jul 2008] (NCBI Entrez Gene Database, 2219)
Link: http://www.ncbi.nlm.nih.gov/gene/2219
Set type: interacting protein
Association: protein-protein associations from low-throughput or high-throughput protein-protein interaction data
Measurement: association by data aggregation

Genes (22):
C2 C4A C4B CACNA1C CACNA1D CACNA2D2 CACNB2 CACNB3 ELN GNAI1 GNAI2 MASP1 MASP2 SLC24A1 SLC24A2 SLC24A3 SLC24A4 SLC24A5 SLC8A1 SLC8A2 SLC8A3 TGFB1
